# PD229316

Organism: Homo sapiens
Source: Probes & Drugs

Targets (4):
- KDM4E (lysine demethylase 4E): biochemical pActivity 4.4
- KMT2A (lysine methyltransferase 2A): biochemical pActivity 4.55
- MEN1 (menin 1): biochemical pActivity 4.55
- TDP1 (tyrosyl-DNA phosphodiesterase 1): biochemical pActivity 4.4
